regulation of membrane depolarization
Homo sapiens, miEAA, miRPathDB GO Biological process mature

microRNAs (5):
- hsa-miR-200b-3p
- hsa-miR-200c-3p
- hsa-miR-205-5p
- hsa-miR-21-5p
- hsa-miR-433-5p
